Organism: Candida parapsilosis CDC317
Source: Gene Ontology annotations
Aspect: biological process
Evidence codes: IEA electronic annotation

Genes annotated directly (2):
- CPAR2_206310 (ubiquitin-specific protease): acts upstream of or within, IEA
- YUH2 (Yuh2p): acts upstream of or within, IEA

GO term: protein deneddylation
The removal of a ubiquitin-like protein of the NEDD8 type from a protein.
Identifier: GO:0000338
Parent terms: is a protein modification by small protein removal
